# acrosomal vesicle

Organism: Homo sapiens
Source: Gene Ontology annotations
Aspect: cellular component
Evidence codes: IBA biological aspect of ancestor; IDA direct assay; IEA electronic annotation; IMP mutant phenotype; ISS sequence or structural similarity

A structure in the head of a spermatozoon that contains acid hydrolases, and is concerned with the breakdown of the outer membrane of the ovum during fertilization. It lies just beneath the plasma membrane and is derived from the lysosome.

Genes annotated directly (34):
- ACRV1 (acrosomal vesicle protein 1): located in, IDA; IEA
- ACTL7A (actin like 7A): located in, IDA PMID:32923619; IMP PMID:34727571; IEA
- ACTL9 (actin like 9): located in, IDA; IDA PMID:33626338; IEA
- ACTRT1 (actin related protein T1): located in, IDA PMID:31429579; IEA
- CCDC62 (coiled-coil domain containing 62): located in, IDA PMID:28339613; IEA
- CFAP65 (cilia and flagella associated protein 65): located in, IDA PMID:31413122; IDA PMID:33472045
- CLPSL2 (colipase like 2): is active in, IEA
- CT55 (cancer/testis antigen 55): located in, IDA PMID:36481789; IEA
- CXADR (CXADR cell adhesion molecule): located in, ISS
- DYNLT4 (dynein light chain Tctex-type 4): located in, IDA PMID:23789093; IEA
- FAM170B (family with sequence similarity 170 member B): is active in, IBA | located in, IDA PMID:26179146; IEA
- FAM209B (family with sequence similarity 209 member B): located in, IDA PMID:31429579; IEA
- GPX5 (glutathione peroxidase 5): located in, ISS
- IL4I1 (interleukin 4 induced 1): located in, IDA; IDA PMID:25767141; IEA
- IQCF1 (IQ motif containing F1): is active in, IBA | located in, IDA PMID:25380116; IEA
- IZUMO1 (izumo sperm-oocyte fusion 1): located in, ISS
- KNL1 (kinetochore scaffold 1): located in, IDA PMID:15579588
- LYPD4 (LY6/PLAUR domain containing 4): is active in, IEA
- MYCBPAP (MYCBP associated protein): located in, IDA PMID:39704931; IEA
- PATE4 (prostate and testis expressed 4): located in, IDA PMID:18387948; IEA
- PPFIA3 (PPFI scaffold protein A3): located in, IDA PMID:23124857; IEA
- PRSS37 (serine protease 37): is active in, IBA | located in, IDA PMID:27649891; IEA
- SEPTIN14 (septin 14): located in, IDA PMID:32249155; IEA
- SPACA1 (sperm acrosome associated 1): located in, IDA; IEA
- SPACA4 (sperm acrosome associated 4): located in, IDA; IEA
- SPACA7 (sperm acrosome associated 7): located in, IDA; IDA PMID:22495889; IEA
- SPACDR (sperm acrosome developmental regulator): located in, IDA; IDA PMID:31429579; IDA PMID:31985809; IEA
- SPESP1 (sperm equatorial segment protein 1): is active in, IBA | located in, IDA; IEA
- SPINK2 (serine peptidase inhibitor Kazal type 2): is active in, IBA | located in, IDA; IDA PMID:28554943; IEA
- TCP11 (t-complex 11): is active in, IBA | located in, IDA PMID:21597245; ISS; IEA
- TMEM210 (transmembrane protein 210): is active in, IBA | located in, IDA PMID:31429579; IEA
- TUBA8 (tubulin alpha 8): is active in, IEA
- VDAC2 (voltage dependent anion channel 2): located in, IDA PMID:23355646
- ZPBP (zona pellucida binding protein): is active in, IBA | located in, IDA PMID:31429579; IDA PMID:31985809; IEA

Genes annotated directly: located in, ISS; IEA (19):
CFAP119, DPEP3, FAM220A, GLIPR1L1, IFT20, KIAA1210, OSBP2, PCSK4, PLA2G10, PLCZ1, PRKACA, PRSS55, RAB2B, SCNN1A, SLC9A8, SPAG17, SPATA1, TEKT3, TEX101

Genes annotated directly: located in, IEA (64):
- ABHD2 (abhydrolase domain containing 2, acylglycerol lipase)
- ADAM15 (ADAM metallopeptidase domain 15)
- AKAP3 (A-kinase anchoring protein 3)
- ARC (activity regulated cytoskeleton associated protein)
- ATP6V0A2 (ATPase H+ transporting V0 subunit a2)
- ATP6V1E2 (ATPase H+ transporting V1 subunit E2)
- ATP8B3 (ATPase phospholipid transporting 8B3)
- CALCR (calcitonin receptor)
- CALR (calreticulin)
- CAPN11 (calpain 11)
- CDC42 (cell division cycle 42)
- CEP131 (centrosomal protein 131)
- CIMIP4 (ciliary microtubule inner protein 4)
- CLK3 (CDC like kinase 3)
- CRCP (CGRP receptor component)
- CSNK2A2 (casein kinase 2 alpha 2)
- CTNNA1 (catenin alpha 1)
- CTSH (cathepsin H)
- DCXR (dicarbonyl and L-xylulose reductase)
- DLD (dihydrolipoamide dehydrogenase)
- DRD2 (dopamine receptor D2)
- EPPIN (epididymal peptidase inhibitor)
- FNDC3A (fibronectin type III domain containing 3A)
- GNAT3 (G protein subunit alpha transducin 3)
- GOLGA1 (golgin A1)
- HEXB (hexosaminidase subunit beta)
- ICA1L (islet cell autoantigen 1 like)
- IFT74 (intraflagellar transport 74)
- IQCF2 (IQ motif containing F2)
- IQCF5 (IQ motif containing F5)
- ITGA1 (integrin subunit alpha 1)
- KIT (KIT proto-oncogene, receptor tyrosine kinase)
- LOXL1 (lysyl oxidase like 1)
- MORN2 (MORN repeat containing 2)
- MORN3 (MORN repeat containing 3)
- NCF2 (neutrophil cytosolic factor 2)
- NOTCH1 (notch receptor 1)
- POMT1 (protein O-mannosyltransferase 1)
- RAB2A (RAB2A, member RAS oncogene family)
- RAB3A (RAB3A, member RAS oncogene family)
- RACGAP1 (Rac GTPase activating protein 1)
- RCBTB2 (RCC1 and BTB domain containing protein 2)
- SEPTIN12 (septin 12)
- SH3GL3 (SH3 domain containing GRB2 like 3, endophilin A3)
- SKIL (SKI like proto-oncogene)
- SLIRP (SRA stem-loop interacting RNA binding protein)
- SNAPIN (SNAP associated protein)
- SPACA6 (sperm acrosome associated 6)
- SPAG8 (sperm associated antigen 8)
- SPAG9 (sperm associated antigen 9)
- SPATA16 (spermatogenesis associated 16)
- SSH2 (slingshot protein phosphatase 2)
- STK31 (serine/threonine kinase 31)
- SV2B (synaptic vesicle glycoprotein 2B)
- SYT8 (synaptotagmin 8)
- TBC1D21 (TBC1 domain family member 21)
- TBXA2R (thromboxane A2 receptor)
- TCP1 (t-complex 1)
- TEX22 (testis expressed 22)
- TSSK1B (testis specific serine kinase 1B)
- TSSK2 (testis specific serine kinase 2)
- TSSK4 (testis specific serine kinase 4)
- TXNDC8 (thioredoxin domain containing 8)
- VEZT (vezatin, adherens junctions transmembrane protein)

Genes annotated directly: is active in, IBA (7):
- TCP11X1 (t-complex 11 family, X-linked 1)
- SEMG2 (semenogelin 2)
- SPAM1 (sperm adhesion molecule 1)
- LYZL6 (lysozyme like 6)
- TCP11X2 (t-complex 11 family, X-linked 2)
- SPACA5 (sperm acrosome associated 5)
- SEMG1 (semenogelin 1)

Genes annotated directly: is active in, IBA | located in, ISS; IEA (9):
- ACRBP (acrosin binding protein)
- CABS1 (calcium binding protein, spermatid associated 1)
- DKKL1 (dickkopf like acrosomal protein 1)
- HYAL3 (hyaluronidase 3)
- LRGUK (leucine rich repeats and guanylate kinase domain containing)
- LY6K (lymphocyte antigen 6 family member K)
- LYZL4 (lysozyme like 4)
- MROH2B (maestro heat like repeat family member 2B)
- TMPRSS12 (transmembrane serine protease 12)

Genes annotated directly: is active in, IBA | located in, IEA (9):
ACR, CATSPER3, CATSPER4, ENKUR, IQUB, SPACA3, SPACA9, TRIM36, ZPBP2

Further genes annotated to more specific terms (24):
CAV1 VPS13B TMEM225 TMEM190 USP8 PLA1A EQTN RND2 PKDREJ CD46 BSG SERPINA5 DCST2 CYLC1 TMCO2 CCDC136 DCST1 CAV2 IZUMO3 TMEM95 FLOT2 TRIP11 RAB6A MFGE8

Identifier: GO:0001669
Synonyms: acrosomal granule; acrosome
Parent terms: is a secretory granule
Child terms with annotated genes: acrosomal membrane (37); acrosomal matrix (4); acrosomal lumen (1)
